Gene list: H3K4me3_Brain Anterior Caudate (part 1 of 2)
Species: Homo sapiens
Database: Harmonizome dataset Roadmap Epigenomics Histone Modification Site Profiles
Set type: histone modification site profile
Association: gene-histone modification site profile associations by modification of histone near gene in cell or tissue
Measurement: histone DNA-binding by ChIP-seq

Genes (5859):
EDN3, LOC100288181, ELP1, SHANK3, ZNF565, SCAMP1, GALNT5, DESI1, CYGB, DLGAP5, GADL1, FIRRM, OSBPL2, GLRA2, WDR19, DLL3, GNAL, C8orf58, DRC5, UCHL5, TCF3, RPS28, EZH1, ZNF799, CHMP2B,
PURG, LOC100507373, ICOSLG, INPP5F, CSMD1, HYDIN, RPS6KB1, CRIP2, PCDHAC1, ZBTB21, ADAMTS6, IRGQ, SVIL, TOR3A, TNFSF15, CNEP1R1, KDSR, ZNF582, PMS1, PAM16, C10orf88, PSMA7, GOLGA7, TIGD1, RFC4,
PGBD4, EDEM1, SECTM1, FLT4, ECM2, MNS1, TSPAN2, SERHL2, SYNC, QRFPR, TFB1M, CCDC167, ARID3A, TMEM44, TFPT, LINGO1, PIGK, SLC47A1, DNAJC24, RASA2, LINC00482, KRT10-AS1, EPHA8, MAVS, HDIP1,
MRRF, ETFRF1, GCOM1, CCDC169-SOHLH2, TSNARE1, EDC3, STX4, KCNK3, VWA5B2, ZC3HC1, CARM1, LPP, LIMK1, MIR301B, MARCHF5, BMPR1B, ATG16L2, EBI3, ABLIM2, ZNF687, CFAP418, SCRT1, C1RL-AS1, OFD1, NDUFS1,
HELQ, ADAMTSL4, BDKRB2, LOC100130992, CCDC137, CTDP1, KIF20A, DTL, MTBP, FGF22, FCF1, GLMN, IFI27L2, KMT5A, ZNF79, HTR2C, GLRA1, DAPP1, MT1G, ANO10, C4orf36, RETSAT, DIRC3, SST, GPR137C,
PCDH8, OCIAD2, BMPER, FANCG, CCDC97, SNHG15, MRPS16, HSPA14, AFG3L2, EME1, LIPT2, TASP1, KCNH3, FH, CNPPD1, MIR199A2, ZNF219, NDE1, UBE2Q2P1, CENATAC, SLBP, CTXN2, SORCS3, PKN2, HEBP2,
MTFR2, SIVA1, TLCD1, INSYN1, REEP4, CYB5R3, POLK, POLR1H, ZIC3, WNT9A, RBM45, ZNF77, ZNF302, PLAAT5, PGM5, SNORD15A, ATP13A4, NSRP1, CFTR, LOC100294362, SLC30A5, DHRS4L1, KIF9, VSIG10, GSG1L,
NXN, LINC00310, IRF7, CARINH, MIR641, ARRDC1-AS1, CYP2U1, LDHC, RSPO1, CIAPIN1, THRB, PNPLA7, CAPN5, HNRNPA1L2, STX11, VIPR2, COPS7A, VTRNA2-1, LHCGR, DDX23, ARL2-SNX15, MRPL27, MXD3, AGMAT, TARS2,
DPY19L2P4, MRPS22, CYP4V2, FKBP15, DNAAF4-CCPG1, AASDHPPT, NEAT1, ACYP1, NDUFA7, CRYBB2P1, SP140L, STK33, ZNF548, ULBP1, KDM4D, RCC1L, CCDC43, NDUFS5, NDC80, WIPI1, LOC645434, RIIAD1, ACAT2, RPL36A-HNRNPH2, SCUBE2,
NFU1, SAMD9, GRB14, MAGI3, CHMP4C, VAMP7, ESRRG, PGM1, CABCOCO1, RPLP2, FBXL12, CRAT, NRF1, VTI1B, IL12RB2, LOC150776, SLC35E2A, GLO1, VPS33B, C19orf73, ZBTB7B, CYP24A1, MDFI, MIR3180-4, DHH,
SLC38A7, PLA2G4C, RUBCN, KCTD5, CLCN2, ZNF479, ALG10B, PDHA1, FAM181A-AS1, MPPE1, WNT4, ACAN, PVALEF, TBCEL, CYP1A1, RSPO4, MIR1282, RAB22A, LINC00339, CKAP2L, AIDA, NDUFAF5, UFM1, S100A1, RAET1K,
AFG1L, WDR77, DCAF6, TMEM186, COL7A1, AMZ2P1, ARHGAP19-SLIT1, UGDH, TMEM61, CHCHD3, SYF2, NCOA6, OAF, GFER, BACE2, TMIE, PSMG1, PPFIA1, MALSU1, WFDC2, AK7, POMK, MATK, EFCAB10, TUBD1,
GINS3, MRPL12, SH2D4A, NCBP3, OSTM1, SCPEP1, CFAP90, SYVN1, PLIN2, RNASEH1, CCDC71, DGCR5, CCDC38, NBR2, CEP41, NUP210, SLC35F4, DCTN6, C9orf43, FBLL1, CREB3L4, UBLCP1, SEMA3B, ANXA5, PIGF,
GPN3, METTL4, GALNT3, CCR5, ACIN1, ZDHHC15, ZNF425, DHRS13, CDC25A, ZNF774, RYK, TMEM54, ELMOD3, ACOT7, NEURL4, CD99P1, ZBTB20, METTL27, USP43, CC2D2B, MESP2, MIR193A, B3GALT6, DISP2, MELK,
TCEAL6, EPG5, ZNF234, NUMA1, GGH, TSPAN17, LGALS8-AS1, MYH11, HARS2, SCNN1G, HORMAD2, MBLAC2, PARS2, DOCK9, TBC1D7, TLL1, INTS10, ZSCAN30, GLOD4, SRFBP1, CENPH, H2BC18, PRR13, C6orf52, PRSS3,
RBM25, RGP1, ST7-OT4, CFAP20DC, LOC100134368, INSIG2, PIGY, METTL18, NUDT16L1, RET, GLRA3, ASB7, SMG1, CCDC40, TEPSIN, LOC728024, PLCB4, PPM1F, SLFN12L, LRFN5, NAT9, ERI2, NBPF1, ASB13, ZNF706,
ABCG4, NANS, CIMAP3, TNFRSF19, RBAK-RBAKDN, ZBTB1, TMEM60, LPCAT1, NR2C1, YIPF2, LDAF1, WDR48, ITGA5, ANKRA2, GLRX3, COX5A, EXPH5, SHQ1, ANKRD26, ABHD14B, TRIM2, SLC10A7, KIF20B, PTDSS2, VPS8,
VKORC1L1, TEAD2, PDE4B, ILF2, FAM90A1, ADPRH, MYOM3, VIPAS39, COX10, SEPSECS, TRIP12, PLPBP, LAMB2, ZBTB40, TBC1D17, MPHOSPH6, MNMIP1, SYNJ2BP, SPHK2, CYSLTR1, ZNF619, RHOF, BMS1, ATP6V1C2, ZMPSTE24,
ERVK13-1, BBS4, SLC17A5, CLEC4A, MTMR9, LYRM2, OCA2, PIGH, ACADL, KREMEN2, TAF6, QPCTL, MAP4K3, SLC35A2, EML5, EXO1, SCLT1, PCCB, NFS1, L3MBTL1, LOC644656, GTF3C3, COL4A3, SLC39A3, ZNF708,
POU2F1, MIRLET7I, FAM151B, CCNE2, RPP40, SSBP1, GINS1, COPS2, SYMPK, PTGER2, ITIH5, OCEL1, FSD1L, TMEM63B, H2BC21, SSR4, SCYL3, ANK1, POLD3, TRAPPC11, PEAK1, TMEM52, GEMIN6, PBRM1, MRPL10,
PARD6A, MIR4754, LIMS2, TAB3, RTN4RL1, KCTD21, ALYREF, PCOTH, LENG1, PRIM2, LOC100128398, MBD4, DNAJB9, PEX26, EML6, CCDC28A, CPNE8, ZNF417, ITPR1, SLX4, POLDIP2, COMMD3, TRIAP1, HPSE, RRP9,
MRM2, ADGB, TIPIN, ADCY2, TBC1D22A, THAP8, ASPM, CCDC134, MYCBP, PLEK2, PTGIS, PLRG1, CCAR1, TMPO, CD8A, CENPE, COQ3, CAPG, CSNK2A2, C6orf120, HSD17B7, PLCG1, ZNF594, ALDH1L2, BOLL,
FAM53A, KATNAL1, TOMM40, SVBP, RWDD4, NXPH3, BUD13, WDR4, MIR34C, RTCA, RSL1D1, NPY5R, NSD2, B4GALT6, SNORD59A, PLEKHA8, LOC645513, POLH, USP31, TAMM41, DAD1, P2RY2, BIK, XRCC6, SNHG7,
ENDOV, COL4A6, HSD11B2, RAD54B, NDUFB11, ZNF729, SRP54, ZNF815P, TBL1Y, XRCC1, STEAP1B, LOC100130700, PCDHB11, LARS2, SPECC1L, TTC21B, EMBP1, SYCE2, VEGFC, CHUK, SLC38A6, TBXA2R, LCMT1, LRRK2, PRLHR,
SLC35B1, E2F1, SMAGP, TCIRG1, ATG101, ACD, NMNAT1, ARHGEF18, PKN1, TMEM132D, CARD10, TMEM101, PNMA3, NT5M, ZNF597, FAHD2B, LETM1, SLC52A2, TYW5, NSMCE4A, COX6A2, DTYMK, ENTREP2, ST6GALNAC2, H2AC15,
MRE11, DERA, ARHGEF16, NDUFA9, GPIHBP1, NEU1, TOP1MT, DUSP2, LGI2, C22orf39, AFF1, LDAH, ODF2, LINC00473, SRPK2, UPK3A, TMX2-CTNND1, SNHG1, ASXL3, PRRX2, NME4, TUBG1, FMO4, NUP160, ASF1B,
RPL12, SCN5A, RTN4R, ZNF480, CBLN4, GET3, C1orf53, LOC389033, DCTPP1, ADAP1, ZNF511, SMAD1, ZBBX, CCDC107, DGCR8, NAIF1, UBA1, CASC3, SLC75A1, LOC389332, FYCO1, CAMK2N2, ARHGAP19, DUS4L, HAT1,
DNAJC21, PARVA, GAS2, CYB5D2, P4HA3, CXCL5, MAPKAPK5, RNF139, MLLT11, PAQR5, RAET1G, SNED1, DIDO1, CCDC24, PEBP4, FAM20B, UBA52, NUP85, NMUR1, HMGB2, HARS1, CLYBL, MED12, RAD51AP2, ELOVL3,
UBE2L6, LOC81691, MYOF, ZAR1, KRT222, DYNLT5, ALDH18A1, MRM3, SEPT5-GP1BB, DDX42, LOC729506, TIMM10, GNS, SERPINB8, LRFN2, PAH, LRIG2, NEUROG2, GPATCH3, DCUN1D2, ENSA, APOBEC3F, CSTF1, MGC72080, PUDP,
NMUR2, ODC1, C2orf80, GTPBP10, PFKL, TBKBP1, LOC100288974, MRPL45, ACADS, DKC1, LAMA5, HS3ST1, NHP2, TOR4A, SRBD1, CTU1, CDPF1, ASCC2, APOBEC3G, ZNF496, SIRAL1, HSD52, CHPF, CLUL1, RPL26L1,
EIF3J, DPPA4, LOC100287015, RAB28, BLTP2, IDH3B, DHRS4L2, MIS18A, ZNG1A, PDX1, RCOR3, SLC10A3, TAF4B, DYNLT2, RAB4B-EGLN2, RPL17, POLR3G, RHBDL2, IL20RA, ERCC6, FAF1, MTIF2, METTL13, KCNQ1OT1, UBE2Q2,
PIGP, TMT1B, ZNF653, UBA6, UPF3B, NABP1, PRELID3A, METTL26, ACTL10, MIR4720, RBBP4, NELFB, TUT1, ITGA1, SLC66A3, ISG20L2, SLC25A45, SSBP4, GPR143, LOC643733, PROK2, GLUD2, BICRAL, C5orf52, ERICH5,
FBXO45, LOC646999, MRPS2, SMG7-AS1, SMIM43, NSUN2, MAGI2, BTBD6, LINC01549, CBX2, TXLNGY, CCDC185, ZNF135, PPP1R13B, DUS3L, TTC3, TST, DLK2, CDK2AP1, HCFC2, H2AC17, KAT7, SLFN13, PWAR5, KIF17,
DELE1, GRIN2D, FIGNL1, SS18L1, EDEM2, RAET1L, SLC5A7, C21orf58, SEPTIN7P2, TFIP11, NME6, ABCC4, SRSF9, AP1S2, FHIP1B, HIVEP1, DBT, PTER, NUDT1, C5orf34, SHROOM2, POLR3F, STIL, PGM2, TSSK6,
PVT1, NAP1L6P, APAF1, ARC, NGF, CCDC170, CCL2, PRSS35, SLFN11, ANAPC13, MBTPS2, LIN7B, MROH8, PDAP1, SMIM19, SMAP1, WNK2, INGX, TSPAN8, BICDL1, ANKRD29, ARL16, SNRPC, ZNF57, C2CD4B,
PDHX, LPAR4, HACL1, C17orf75, PDLIM3, TAF2, WDR45, FLYWCH2, NPY2R, MTRFR, NPY4R, UPRT, ZCCHC10, AHSA1, GAS2L2, PTGS2, CHIC1, ZNF70, BATF3, ZNF75A, DCPS, CCDC174, PIGZ, SUGT1P1, PSMD10,
SEC24D, SLC4A1AP, ETFB, EIF2B4, RXFP1, FAM185A, HMGN1, CCDC149, SKIC3, ZNF160, DNAJA2, STAR, MTNAP1, ZMAT1, NFYA, MPST, NKRF, DLEU7, PPTC7, PRKAB2, ZNF398, UBXN8, INSYN2A, MTFR1L, SLC7A4,
DNAJC27, SWAP70, GLE1, EXOSC1, PLCD1, NEURL2, GPX8, FBXO38, ATP6AP2, LTA4H, UBE2K, VPS35L, TRIM67, AKAP8, MAGOH, KRABD3, SNORA71D, SCARNA20, SLC9C2, MCRIP1, MRPL3, DDX49, AKR1E2, USP51, USP34,
C12orf60, RXYLT1, DNAJC17, SHOC2, TGIF1, ECD, MSANTD2, STPG2, EMC7, NUBP1, SPATA4, NLE1, PINK1, SENP1, TCEAL9, EIF3B, SFSWAP, H3C11, C1QL4, AKAP11, WNT6, ZNF629, ABCB10, PRECSIT, ARHGAP18,
PROSER3, TUT4, H2BC11, AXDND1, NUDT8, ZNF816-ZNF321P, TBK1, PP12613, TM6SF2, TTLL1, HAX1, MAGEE2, ORC1, TSPAN32, ZNF471, MIR4767, LRRIQ1, WASHC2C, FOXO4, TAF1A, ZDHHC8BP, C4orf33, C6orf118, MYG1, ORAI1,
GLDC, RALB, SLC35H1, OARD1, RAB29, HNRNPUL2-BSCL2, NOP56, EML3, ENO4, LOC440028, DYNC2LI1, MIR128-2, EEF1AKMT2, ARL5C, TUBGCP3, YIF1B, OBI1, ANPEP, C18orf54, DEXI, DNPH1, MRPL51, RNF121, SUPT6H, GOSR2,
NUP214, CCNI2, ZNF829, ZNF43, ZFP69, LHPP, EIF1AY, KNOP1, E2F2, GON7, CHCHD7, TBR1, OXCT1, PNMA8A, FAHD1, RDH14, GTF3C5, FANCD2, LOC100288846, LRR1, CHLSN, SRSF6, GATD1, SNX32, SLC7A6,
AHNAK2, MIR3185, TTF2, WFIKKN2, FAM3A, VTI1A, SUSD1, MYLK, DHX40, HILPDA, EPM2A, GGACT, ZNF215, H2BC9, GPHRA, MPV17L2, FOXB2, PYCARD, MYO16, CISD3, PLCE1, ZNF770, DDX60L, FCRLA, B3GALNT2,
HMGXB4, PM20D1, ZSWIM2, DCAF5, GATD3, KPNA2, IRAK1BP1, IFITM1, MED14, UBAC2-AS1, LSM7, PSMB1, TRIM23, ZNF618, LOC100289361, MRPL21, LOC100499484, C9orf163, NGRN, SAMD5, CEP250, TMEM183A, ARHGEF28, ANKRD9, RDH10,
CEP20, CLXN, DNAI2, ARB2A, SHPK, ODF2L, APBA3, TFAM, C11orf65, HSBP1L1, SPPL2B, GAS1, METTL22, MYO18A, RITA1, ASL, DNM3OS, WDFY4, PPL, NTAN1, AFF2, CDK5RAP1, ADGRV1, PAK2, BLTP3A,
MZT2B, SLC25A16, CIMIP2B, MTRF1L, ADAM33, TTC28-AS1, CAMTA2, GLCE, SLC19A1, POM121C, MAP2K7, RPAP1, ANKLE2, ALKBH6, BPNT1, JAZF1-AS1, LAMC2, CWH43, NPTX1, ZKSCAN7, DHODH, TM4SF18, CETN2, CALB2, XIAP,
TVP23C, EMC8, C1QTNF2, PACC1, UVRAG, TMEM147, MRPS26, GRPEL2, ABHD11, STARD5, MACROD1, TAPBPL, COLGALT1, PDSS1, LTB4R2, SCLY, DMAP1, CGGBP1, NT5C1A, PMS2, CDK10, NAA60, INTS5, HMCES, SLC9A7P1,
RECQL4, MCMBP, SLA, TMCO4, SAMD8, CCT7, ELOF1, GALE, GSS, TMC5, HOOK3, KCNS3, RPUSD4, COL4A4, CHRNA4, WDR53, NDST4, BMPR1A, TBC1D23, SHISAL2B, NACC1, SLC2A10, LOC100499489, CALHM6, ATP6V1G2,
NMBR, LOC283194, BLM, SPICE1, PALS1, ZNF317, MED6, ZNF284, KIF18B, ZNF721, C1QL1, SPAG17, ZMYND19, BRIP1, LATS2, SMIM10L2B, DLX2, NECAP2, MC4R, HMGN2, SLC37A4, EBF3, TM9SF3, TMUB2, EFL1,
UBE2G2, CCPG1, FAM168B, ADAMTS18, C12orf43, ZC3H10, PDCD2L, VCPKMT, JRK, SMPD2, ZSCAN32, ZNF714, ARSI, PTGR2, NRARP, METTL14, DKK1, SHISA5, ZSCAN21, PSMB7, INTS4P1, ACTC1, DOCK8-AS1, KHK, PSME3IP1,
FBXO47, URGCP, ERBB2, HSDL1, RO60, SIAH3, RNF170, GALC, SBDS, LINC00290, ROMO1, SCML1, C16orf95, OPTN, LOC645166, PPP3CB, ZNF486, SLC25A19, MBTPS1, CCDC175, CENPO, METTL21A, HDAC9, RLN1, TMEM244,
TEDC2, RPL39, SCMH1, CACTIN, MRPS18C, COPB1, ENGASE, EIF2S1, TAF12, MAP1LC3B2, RFC2, ERVMER34-1, NIF3L1, CREG2, PRPF3, TMA16, RFC5, ZNF461, MRPS11, CGN, LRRC34, NT5C3B, TTPA, PRKACB, KLHL8,
BMERB1, C2CD4C, CFAP61, PWP1, AASDH, RANBP17, PMPCA, ARFIP1, DNHD1, LOC100272217, USF3, STX2, TACO1, MRPL38, TOM1L1, MGC16275, SCGB2B2, SLC2A6, ACOT12, OR2L13, NCOR1, UBXN2A, HTR7, BBS1, WFDC3,
SLC25A27, CSPG4, USP32, ALG10, MICAL3, SLC5A8, LSR, HCRTR1, ICE1, COQ7, ERCC8, HTRA4, SF3A1, CIBAR1, FAM86HP, VWA3B, CDC34, ERAP2, NKAPL, LRRC75B, ZNF490, ST7-AS1, ANXA2, FPGT-TNNI3K, CHST6,
ART5, DEMA1, LMBRD1, MZF1, ERMAP, LINC01546, SIX2, STARD9, NPM2, ATXN1L, STYX, DUOXA1, C1D, ENTR1, LOC100506368, SNCB, TTC23, LOC339529, FSD1, ZFTA, SMC5, CENPN, CHRNB4, CHFR, ZNF880,
CD59, BASP1-AS1, ERICH3, SLC9D1, MT1DP, ELF1, OCIAD1, NUDC, TRANK1, DACT2, LY6H, PHF11, NR1H2, GGCT, IPPK, GTF2F2, ITSN1, WASHC2A, MYOCD, PWWP2A, ONECUT1, ATP10D, SMC6, C10orf67, SNORD75,
FAM120A, MIR3175, HSD17B7P2, C4orf46, TMEM161A, UBXN7, MED12L, VTRNA1-1, CFAP251, STRADA, ATP5MC2, TCERG1L, B3GNT5, SUPT20H, ZNF700, DRC1, RPS26, ZCRB1, LOC100507564, PKDCC, LPIN3, CEP44, KCNN2, NRBP2, ABO,
DNMT1, CMYA5, POP1, LOC100131347, RNFT2, HNRNPA1P10, ZNF559-ZNF177, ZNF878, MSTO1, PLEKHM1P1, RAD54L, USP5, RUNX1, TXNRD3, SLC27A2, P3H1, MTF1, ANAPC7, KIAA1614, SEPTIN8, IKZF5, USP15, ZDHHC12, SGSM3, TMEM37,
PACRGL, H2BC17, ZNF354A, TFAP2E, RFC3, LGALS17A, CEP76, UBR4, ATP5ME, TRAF6, KCNC3, AGO2, PGBD2, CFAP300, LGR5, MIB1, BRME1, DRAM2, MAD2L2, TMEM229B, DLX1, FEM1A, BLOC1S5-TXNDC5, DSG2, TMED1,
TBX20, ANAPC1, CLIP1, MVD, HOXA6, DACH2, ALDH5A1, GOT1, AP3S2, APBA1, ZCCHC12, ECHDC3, SDR16C5, GRWD1, SELENOV, TMEM74, SETDB1, CNOT10, DRG1, PLEKHM3, LOC100132146, MCUB, KLHL12, COPG2, SWI5,
NKAIN2, CIAO2B, DNER, CYFIP1, MAPK11, NUDT12, FAM220A, LMO1, BNIP1, SOX5, GMDS, BIRC5, FGF5, TUBBP5, ZNF518B, COG3, ZNF835, ACBD5, KREMEN1, MIR31HG, SUN2, KLF10, SERGEF, SSU72, ASB16-AS1,
USP3, ITPR3, MCTP1, NHSL2, TOM1L2, NIPAL3, TRAPPC2, BCHE, BRCA1, PPP1R42, EEF1AKMT3, ATAD3A, TRIM45, DYNC2I2, WDR18, SCAND3, RER1, APOM, TBCE, CEP192, OPN4, DZANK1, INPP5J, PAQR9, FPGT,
BCAS2, C10orf53, PEX16, METTL17, COQ6, OGDH, BEAN1, ACTR3C, BTD, SEPTIN9, PPP1R3G, GPR150, ABL1, TAF6L, RMDN3, NUDT13, CWF19L1, DNAAF10, SLC35F1, BMP3, WBP2, PHLDA2, SBDSP1, ARHGEF10L, NIT1,
HMGA1P7, CRYBG1, ABCA7, EEF1AKMT1, GALNT11, FREM2, RSPRY1, PRRT4, FPGS, PCK2, DDX51, MANBAL, PTMS, NFAM1, TRIM38, NIPAL1, RBBP5, OXNAD1, BEND6, RPL24, SELENOF, NUP88, TPX2, FSTL3, VTA1,
TMEM35B, MTMR10, CARS2, CFAP91, CWC22, THNSL2, IREB2, PLPPR5, CXCL12, LYRM1, TRMT2B, TRMT10A, MIR4645, TESK1, ZNF697, PTCD1, SDF2L1, PAN3-AS1, SNRPA, RHOT1, POU6F1, ZNF333, RAB24, CRIP3, APOOL,
COL24A1, ASTN2, B3GAT1, RBM47, ZNF460, ZNF833P, DDHD2, ZNF337, DTX1, FBXL20, ZFAND2B, IRX6, C2orf69, B9D1, TMEM43, DET1, COX14, UBE2R2, TMEM39B, ORMDL1, PEX11G, SELENOS, TCEAL2, GFPT1, RAD51C,
CEP162, NMRK1, CCS, NME1-NME2, CHAC1, CYP39A1, HADHA, TRNAU1AP, TTLL13, ATP6V0A1, COL11A1, ATP8B2, ATG5, TMEM198, ERCC2, KPTN, PER3, TF, ATP8A2, YBX3P1, ZNF28, SPC24, WDR27, AGTR1, SLC16A13,
MOCOS, POLG2, TPRG1L, KLHDC4, SNX24, THBD, SNORD46, PAPOLB, DNMT3B, RMP64, TLR3, C8orf48, NISCH, UBE2D3, TDRP, ZNF367, PLEKHH3, ZNF177, LRRC75A, BLOC1S3, LGALSL, SUMF2, CPAP, TAF3, AFG2A,
COL27A1, RUFY4, GAS2L3, SETBP1, PDGFA, DIPK1B, ARVCF, HCN1, LOC642852, LRRC2, FMC1, PARP3, FMO5, FBXL19-AS1, FAS-AS1, ZNF554, FDXR, GALK2, OIP5-AS1, IDH3A, GOLGA3, KMO, PHAF1, POPDC3, CYB5R5,
WASHC5, CNTN6, GTF2E1, SUGP1, BYSL, ABCA15P, SAR1A, ZNF446, BRIX1, LOC100379224, TPPP3, RPL39L, ZNF665, FOXRED2, ASAP3, LRWD1, LGI1, TONSL, TIMP1, CCNP, AOPEP, RMND5A, PWP2, UAP1, HCG11,
DRC2, TRIM41, PAN2, EIF2AK2, HERC3, LOC100126784, ZNF230, ZNF487, GBA2, DPP3, CCT2, MIR4519, NDUFAF1, FZD4, LRRK1, ATOX1, RASSF7, COA6, TCTN2, ZNF492, MYRIP, NUP133, RPL15, ACHE, ANAPC15,
MEX3B, SULF1, RAP1GAP2, ARHGAP12, TEC, PPP2R5C, ZNF513, LRP10, ZFC3H1, HYI, TTC4, NCOA7, S100A4, TTYH2, IL18BP, NICOL1, ABCC13, COQ8A, AGBL2, XKR8, AS3MT, CD302, ZNF273, METTL1, MCM6,
CHGB, CUTC, LOC284798, QPCT, MYH3, TTC29, NPBWR1, LOC399815, CYCS, LOC100132356, PPP4C, MIR564, GPN1, SCAMP5, SNORA14B, NOP16, RRM1, PNPO, NLRX1, LOC148709, ALDOA, CFAP157, CHTF18, RELL1, PRSS30P,
RELB, ZNF181, ADAR, SWSAP1, GRTP1, CANX, GJB2, QARS, SHC2, IGFBP1, TRAPPC2L, ZNF26, CLEC3B, CHD5, MTMR14, NAPRT, CDC42SE1, IL12RB1, ICAM5, PSMC1, CD24, POLR2I, PHC1, LOC100128531, CCDC15,
PEX7, GPR107, RMRP, MIR4469, SOX3, NICN1, ACOT4, LOXL3, LOC155060, CCNE1, DNAJC27-AS1, FKTN, EBPL, NDC1, CCDC144BP, HHIPL1, BCL3, PITX3, RAB5IF, PNRC2, ZNF696, DPY19L2P2, EMX1, PDCD5, TFAP2C,
HMGN4, MTERF1, FANCI, BOD1L1, ECT2L, RPPH1, TASOR2, ZNF445, OVOL2, EIF6, TMEM9B, FNDC4, GFUS, PIP5KL1, GIMAP2, SOWAHB, NUP188, ZNF592, DHRS7, DAPL1, CCDC138, SNX17, PCNT, DDX60, DYM,
BOLA3, CIMIP6, BCKDK, NPPC, LONRF1, YTHDF1, RCBTB1, ZNF843, TNFRSF11A, COX5B, ACOT1, FAM66B, LRRC25, KRAS, EN2, THAP2, TSLIG3C, PRRT3, SPCS1, SASS6, GOLT1A, ARG2, TUBA4A, PGAM5, KIF3B,
ZIC2, HGS, ZC3H6, RPL37A, RFXANK, ZNF670-ZNF695, TMSB15B, NDST2, THAP9, CREBRF, CFAP263, CFL1P1, PHPT1, BRAP, EIF5A2, ARTN, ARSA, EPHA3, OPA3, GFRA2, RGS7, ST3GAL3, PCCA, B4GALT7, RFX5,
RPL21P28, TENT5C, GTF3C6, HPF1, CAPN10, DMXL1, RUBCNL, PDHB, MZT2A, DCBLD2, CYP4F11, MRPL11, DNAI3, NT5DC2, RIF1, TMEM273, INPP5K, AGGF1, ZNF121, PLAT, NME1, VWA3A, IQUB, SRCAP, MECR,
SERP2, FLACC1, DBNDD1, TMEM117, IQCJ, LPAR5, ZNF879, FHIT, CSNK1G1, MIR219A2, CATSPERT, GPR151, TTC28, MCMDC2, LSM1, MIR30D, ZNF525, RIMS1, RTN4IP1, TIGD3, DOC2A, GOLT1B, LMF2, COX7A2, SP2,
TBC1D5, AIG1, PRELID1, ZFP90, EDF1, DTNB, NCMAP, ISM2, KCNQ4, RGPD5, ACTR8, SHFL, MALT1, G6PD, PGAP3, SLC44A3, SLC15A1, SNORA78, DPY30, MANEAL, B4GALNT3, ERO1A, ARID4B, DYDC1, MCCC1,
SDHAP3, ZNF502, WDR33, SEMA4B, C8orf33, ETFDH, BORA, SNORD54, LOC100507053, OGFOD1, AGBL3, QTRT2, MVB12A, DCAF13, SLC71A2, RHPN1, COL14A1, SLC6A11, RAB11FIP1, TTBK2, CSTF2, KIF6, TTC17, YIPF3, ELP3,
UBN1, SLC38A10, VAX2, CACTIN-AS1, DPH5, MT1A, VSNL1, DRG2, CCNQ, EIF2B1, EIF3D, TCEANC, LARP1B, HTT-AS, ZMYM1, PMEL, SEMA4F, NUDT14, ICE2, UQCR11, OTX1, SLC46A2, SLC60A2, MLPH, NOP9,
FAM217B, DDX41, PTCD3, PDE5A, ADGRG6, ZNF391, AOX1, PMS2P4, MMGT1, FBLN7, NUP58, TIMM8B, CCDC82, RPAIN, CTHRC1, NDUFA13, CNOT1, SFR1, LRRC47, MIR718, HIRA, CYB5R1, AGBL4, SLC25A32, PAF1,
DLG5, CDKL2, SNORD12B, SCRN2, RSPH3, TIMELESS, PLEKHH1, RIOK2, PDIA4, PSMD4, ZNF660, LRRCC1, CMAHP, DCPH1, CFAP46, HSD17B14, WIPF2, ASH1L, CETN4P, OLA1, DNA2, ARSK, CLTCL1, BBS5, MYH10,
BMAL2, NOP14, SREBF2, ATP6V1D, NDUFAF4, TXNRD1, PCMTD1, ARMH4, FAM3C, CLASP1, UROS, HDAC1, MIR216A, MOCS2, CYC1, TRMT10B, TXNL4A, FBXO48, BRF2, ZIM2, ARID4A, SEC24A, PLAU, OXA1L, GOLGA1,
DLL4, MRPL14, SPATA33, FLCN, GPR152, SVOP, IRF2, GPD1, AMDHD1, KIF5A, MIR377, RPL7L1, METAP1D, CEP43, NDUFV1, TP63, WDR31, GSDMD, TRIP13, NAGA, ING2, CPEB1, SACK1D, ZP3, FAM131C,
LTBP2, JCAD, CROT, DDX46, RMI2, FAM120A2P, CYRIB, SMYD4, RFNG, UQCRFS1, GPKOW, TMEM41B, NDUFV3, EPB41, DHRS1, OSBPL7, CENPL, TNRC6B, BUB1, EFHC2, GDAP2, EXOSC2, POP7, AUTS2, IQGAP3,
FKBP9, ZC3H15, PDK1, MIER3, ZSCAN16, YDJC, OTUB2, CRBN, PDCD6, HARBI1, RAB3B, SLC9A6, EPOP, EREG, NUSAP1, RELA, TTC23L, TMEM215, MIIP, RNF34, OSR2, PEDS1-UBE2V1, LOC644145, MCEE, C9orf78,
SLC30A6, NUDT21, EIF4A3, UQCC1, ANKFY1, LCORL, OXSR1, INTS15, SPMIP4, CENPS, PBK, MESP1, HACD1, RABGEF1, LOC728819, IFT74, ZNF781, ZNHIT1, SEC24C, THNSL1, PEAK3, PSMC5, ARFGAP2, LINC00235, ANGPTL5,
RANBP10, UNC79, SNORD27, MIR124-3, CACNA2D4, GPR25, COG6, FAM149B1, HECW2, CCNT2, H2AC14, SGF29, HSD3B7, TPP1, SDSL, ABITRAM, CNIH3, ATG14, ACP5, LMCD1, NDUFAB1, CCDC60, TMEM154, RAB27A, LOC100268168,
ACOX3, ZNF142, LMO2, IL10RB, SERPINE2, SNORD45A, GIMAP1-GIMAP5, C1GALT1C1, TRMT2A, FRS3, SGSH, SLC49A4, MISO1, TCAIM, MARK4, CRISP2, MTCP1, SLC67A2, H2AC16, MOS, FNDC1, BNIP3, DNAJC4, MARVELD1, LILRA2,
SOX8, RAD52, THOC3, MIR3150A, SUV39H2, WARS2, COLEC12, TPD52L1, COA3, RABL2A, TMPRSS12, SRXN1, TSPAN33, CCDC122, NRDE2, FAXC, RFC1, USP42, LOC652276, COA5, FGF7, SGO1, NQO2, CENPS-CORT, NCAPG2,
GANC, LOC100129620, FBXW8, RND2, DNAAF6, RAD51, PRH1-PRR4, TMEM67, CEP152, DGKQ, MIR3178, RNU11, CCDC66, STAC, HMGCL, SMNDC1, SFI1, MRPS21, MTMR8, SIM2, NUDT17, BTBD17, DYNC1LI1, ZBTB2, BLOC1S2,
ANLN, ORC5, NOC2L, CDA, CDH24, GRPEL1, FARSB, SH2B1, RNF217-AS1, ADPRM, LOC728084, AFDN, BET1, ZWINT, GIPC2, C2orf42, YJU2B, TLE2, GRM8, POLR1A, MOSPD1, PDCD11, ME1, KCTD10, TUB,
PRSS54, ORAI2, SEPTIN2, ANKRD28, TUBA1B, APBB3, IFIH1, MMAA, GOLGA2, FAM241B, CCT6A, LINC02716, KSR2, DUSP4, POLR3E, UBE2W, ZNF99, SLC24A3, GAK, NRIP3, PYGL, MICAL1, C2CD3, FST, CCDC169,
PLPPR1, GRM2, PHKG2, ABRAXAS1, A2M, XTBD1, BBS12, TOX2, SNAPC3, ZW10, SIRT5, B9D2, ZBTB42, RAD1, DMAC1, RIC1, VPS4A, MORF4L2, BSDC1, EFTUD2, MPP1, NUF2, MTHFD1, SAAL1, MRPL20,
NBAS, TMEM176A, FBXO5, EXOC7, CENPM, MOB3A, INTS4, RBIS, SLC4A11, ZNF793, SLC26A11, ESX1, DNAAF19, ZNF76, RCE1, ZNF691, HAUS5, PASK, RAET1E, PCED1A, PSMD13, PPCDC, EFHD1, POLA2, SLC25A48,
RBM11, THG1L, COL23A1, TBC1D1, CBY1, CTSF, CPSF4, ZNF143, NXF1, SERTAD3, ZNF816, ZSCAN29, DPP9, RILPL2, AKAP7, TUBB2A, KIAA0825, LOC730102, LTV1, CD180, PIGV, VAV2, MTRR, CMPK1, EMG1,
ADAM19, TPTE2P1, SLC35A5, STYXL1, LINC01465, HYAL3, NKX6-1, CIDEA, ASAH2B, CHMP1B, SMCO4, PFKFB4, FAM222B, LOC285074, YIPF1, CPLANE2, RGS9BP, RECK, GMNC, NOP10, GIPC1, GOLGA5, COMT, EPB41L4A, EIF2AK3,
MAGED1, CRYL1, NVL, UBTD2, CCRL2, NEU3, CDKN2B, ACRBP, UNC50, ZNF559, MAN1A2, ANAPC16, MLNR, FGF18, FRA10AC1, EEF2, SMG6, FOS, LOC389765, NUDT9, STX16-NPEPL1, CKAP2, KCMF1, RHBG, PCDHB4,
CLEC2L, C3orf52, LOC200726, OVCA2, LPAR3, SPIDR, PAK6-AS1, BBOX1, PCIF1, HAUS4, ZRANB2, NMT2, CHAD, SLC25A6, CCNB2, TP53INP2, KCND1, VRK2, VDR, FLJ16779, SAR1B, WSCD1, HYPK, GFOD2, MGP,
MRPL1, KCNT2, HLX, TMEM208, FAM50B, PRPS2, CSF2RB, KIAA1549, CNTN5, AHCTF1, GCLC, FBXW11, TPI1P2, VBP1, PDIK1L, ZFR, PTK2, KIF23, SNX22, FNTA, IRAK1, DONSON, ZNF286B, COA4, STAT6,
GNPAT, ATG3, ZSCAN20, LYPD6B, TACR3, RUNX2, CUL4A, MAD2L1, CYP7B1, NDUFB5, C22orf23, CEP89, STRN, KCTD18, TROAP, LOC100270746, NGLY1, HMCN1, EGFLAM, OXSM, ACAA1, SNORD26, TSPAN12, CIBAR1-DT, VCF2,
ZFP2, RTL5, CCDC14, CD226, ENTPD5, LAMC3, TMEM106A, CFAP70, CNOT2, MYNN, ARHGAP22, INTS11, PM20D2, DISP1, SPON2, RAD18, ZNF250, NIT2, ZNF235, CDNF, SCNM1, VIRMA, C9orf72, UBAC1, LINC01558,
AFTPH, NKAIN3, VGLL3, INHBB, EFHC1, MAD1L1, AQP4, PRXL2C, HERC5, TCFL5, ZNF34, GNL3, WDR5B, CADPS, CWC25, LPP-AS2, CYB5B, NKX3-1, SVEP1, RTRAF, AK9, ECSIT, ADAMTS14, ALKBH3, CCNA1,
RWDD2B, TMEM116, ZSWIM7, SOD2, LVRN, SPRYD7, KLHL22, ANG, MIR3936HG, VPS33A, HIP1, ARFGAP1, TXN2, TRIM24, MEIS2, ZNF510, IL15, ACO2, BZW1, PSMD7, AP5M1, USP18, CASP8, RPUSD1, TBC1D8,
LOC100506990, POU4F3, MGC45800, PPFIBP2, ZNF784, ARL1, FANCA, PNMA2, KANK1, PIAS3, TMEM97, CCDC191, QSER1, POMP, DOCK7, RRN3, INKA2, FBXO17, CHD8, CCDC71L, WDR89, ZNF271P, VWA8, DYNLL1, LAYN,
TRIM6-TRIM34, CEP170B, USP35, CHTF8, GUSBP5, PSEN1, ZNF41, PARG, KCNK13, CCBE1, LOC100507156, SLC35E1, NRK, KCNH7, MRPL55, PSMD2, THUMPD3, GNG8, ZNF544, CRPPA, BOLA1, FLJ30679, NTPCR, MLKL, PCDHA6,
RUSF1, NRBF2, GARS1, SLC9A2, DDX55, SLC35D4, ARL2BP, MFSD1, SKA2, CAMLG, DOK4, DCUN1D3, TBC1D13, TMEM203, SMUG1, PRRG3, MIR589, ZNF621, SGO2, PSMB5, MBOAT1, CCDC163, LOC100507501, SPATS2, TTLL4,
MTNR1B, TBCB, UGGT1, EEF1B2, RRM2, SLC35E2B, USF1, MX1, DYRK3, ADAT2, CASTOR1, CCN4, LLGL2, CAAP1, PYROXD2, FAM201A, STK32B, VSTM4, PUM3, ST20, ARMC8, LOC100289561, FGGY, ITGB3, ZBTB48,
FERD3L, EXOSC4, RPS6KA3, ZNF763, CRYAB, GNB1L, DENND6B, FBXO4, EPB41L5, ADAM11, TEX264, DCHS1, ZNF18, ASXL2, HCN2, AMMECR1L, MTNR1A, ANKS3, PRR11, CACNB1, MIR3180-5, ZNF429, KIAA1586, IQCB1, LILRB1,
EIF3I, PLK4, UBASH3B, GTPBP4, TMEM50B, CWC15, LOC100505715, MYZAP, SEC61B, ING4, PKD1, TTLL9, ZNF778, DTX3, SENP5, EPHA10, HCAR1, GLRX5, RIMKLA, CEP68, SPATA7, TMEM222, SLC37A2, MTFMT, H2BC3,
MOSPD2, PTCH2, SCAMP3, GK, EEF1A1, NBR1, RBM10, SMIM7, B4GALNT4, RRAGD, COX20, SLC35G2, MGME1, MTAP, ELAC1, VSTM5, PSMD3, CYB561, ZNF141, ELAVL2, BUB1B, BBLN, IL13RA2, COQ5, PPIL3,
ZDHHC4, RHOD, ZNF583, TSC1, SIX5, ZNF468, RAB1B, CCDC59, PI4KA, CFAP119, SPACA9, ZC3H7A, MCOLN3, CCDC102B, TRMT5, KCNIP3, PXYLP1, AQP5, CCT5, SETDB2, BAG1, FOXG1, DDX50, FMNL1, CCNJ,
ZFP30, MARCHF6, IQCE, SWT1, SELENOI, DDX54, MPP2, SKA3, TMPPE, CWF19L2, NPR2, ZNG1B, ELP4, TSG101, NDUFA10, EXTL2, LMBR1, TTC16, DFFB, SNTG2, ABHD8, TLCD3A, UBAC2, VRK3, ADCY6,
RECQL5, MAL, JPH2, AIFM3, FHAD1, AP3S1, MRPL18, LINC00862, GTF3C2, PARP16, NUMBL, TRPC5, SLC35G1, GTSE1-DT, KY, RABEP2, ZNF786, SCRT2, SF1, XRN2, TSPAN14, PABPC1L, GTF2H3, CMC4, PGGHG
